Gene set: Speech Disorders
Species: Homo sapiens
Database: Harmonizome dataset HuGE Navigator Gene-Phenotype Associations
Set type: phenotype
Association: gene-phenotype associations by automated GWAS curation
Measurement: genetic association by text-mining

Genes (13):
APOE, COMT, DEAF1, FTO, HTR2A, MT-TE, MT-TR, NRG1, SGCE, SHANK3, SIGMAR1, SLC6A4, TOMM40
